# ZNF121 (zinc finger protein 121)

Organism: Homo sapiens
Source: ChEA3 tissue library, colon
Content: genes co-expressed with the factor in samples of this tissue

Co-expressed genes (300):
ZNF714, GSTO2, RBM28, NRDE2, MMS22L, ESCO2, METTL8, CEP97, DDHD1, XRCC2, PDE12, RPGRIP1L, FBXO22, FER, MTPAP, ACTR3B, PIAS2, MED17, STK3, ZC3H14, AFG2A, HSPA4L, ZGRF1, ZNF557, PCNX4,
ZNF37A, TTL, CEP78, CEP152, DNTTIP2, ZNF562, TYW5, ZNF431, ICE2, PUS7L, KAT7, ZNF695, ZNF621, VIRMA, MPHOSPH9, THUMPD1, FANCD2, TBC1D32, SMAD2, CCDC150, EXOSC6, ZNF620, CPSF2, ZNF430, MCM8,
TRIM59, SCAI, BRIP1, TEX9, CEP135, ZNG1E, CFAP418, USP37, EIF4E, FNTA, ZNF286B, ARIH1, AC007040.11, FAM227A, MED28, SLC9A7, CHAF1B, COA1, GVQW1, SLC25A30, CEP76, USP49, SIM2, SKA1, AGO3,
ZNF37BP, LINC02210, RPAP2, DNAH10, PAXIP1, POTEI, RPAIN, ZCCHC4, SCD5, UGGT2, NOL9, LCLAT1, RNFT2, CAPS2, CFAP92, ZNF639, RP11-646I6.3, ZNF670-ZNF695, MIPOL1, CCDC171, PDZD9, RAD51D, TERF1, DDX19A, DNAH6,
AL023806.1, RP5-1063M23.3, ZNF519, KCNB1, PCNX2, INTU, ASB3, ORC4, INTS6, RP11-124L9.2, FZD3, NME7, NAA25, SHPRH, FAM161A, NEU3, CSPG4P12, CORIN, DNAJC10, TYRO3, GSTCD, POLN, SHC4, ICA1L, METTL6,
MTBP, PPIP5K2, MORC4, CLASP2, THADA, STXBP4, CDIN1, FRK, ATAD5, MTO1, STK33, ZNG1A, EYS, ZNF788P, SFXN2, CCNYL2, BCO2, CYB5R5, GPALPP1, ZC3H8, RUFY2, CCDC125, POU5F2, DFFA, FAM241A,
DENND2C, KIAA1958, TRUB2, SHQ1, HELLS, OLA1P3, ODF2L, DLEU1, ZBTB37, ZNF445, TRIM13, SPC24, ALDH7A1, MLANA, RP11-749H20.3, AC000367.1, RAD54L2, ZNF674, KCNJ14, ZNF555, GINS3, ZNF8, DDX52, ARSG, QTRT2,
ZNF7, KNOP1, ZNF713, HELB, SRD5A1, ZSCAN30, ZRANB3, FAM228B, PIK3C3, MCPH1, RP11-453N18.1, TMEM212, ZNF619, RCN2, CCP110, ZNF16, CCDC144CP, ZNF616, RAB21, ZNF584, MIR9-1HG, ACBD7, RSRC1, AP4S1, ZNF765,
CLN5, CHRNA7, TOR1AIP2, SLC35D4, UNC80, ZNF766, GTPBP10, CRPPA, LRP2BP, TMC2, USP33, SLC4A5, NUDCD2, MGA, DBT, DOCK7, CFAP74, DNAL1, TMEM68, NPHP1, IMPG2, LYRM7, YAF2, PTCD2, ZBTB8A,
GARNL3, CEP295, KRR1, TUBGCP4, NEDD4, ATP6V0A2, TIGD1, RILPL1, LRRC37A9P, EFCAB3, CCDC66, ZNF286A, CEP128, PLEKHD1, DNAH11, AQR, TRIM72, CMSS1, COA7, ABRAXAS1, KIAA1328, RP11-169L17.3, RTKN2, DPY19L1P1, THAP6,
ZNF780A, S100PBP, HTN1, TCTN1, ACOXL, CFAP251, RP11-307A17.2, TMEM45A, WDPCP, ZNF451, CNOT7, WDR12, AP1S3, THEM4, AC156455.2, ADAMTS16, CCDC144A, XPNPEP3, TTF2, ZNHIT3, LRGUK, LRRC8E, ADAM32, KYNU, ZNF483,
LYRM4, RPS6KL1, RP11-99A14.1, DZIP3, CCDC148, TRAPPC2, SCART1, RPP14, GPR157, PGBD4, ARHGEF4, USH2A, CCDC122, GALR1, KIR3DX1, ZNF215, CYSLTR1, HNRNPA1P54, NUP35, PTCD3, PDZD7, ANGEL2, DMC1, CSMD3, SSTR2
